# GOBP_REGULATION_OF_GROOMING_BEHAVIOR

Organism: Mus musculus
Source: MSigDB 2026.2.Mm, GO biological process

regulation of grooming behavior

Members (7):
Dlg4, Nrxn1, Nmu, Mc4r, Pmch, Shank3, Cntnap4

Exact source: GO:2000821
